Beet western yellows virus-FL1: curated Gene Ontology annotations
Source: UniProt-GOA
Evidence codes: EXP inferred from experiment; ISS sequence or structural similarity

host cell Golgi apparatus (cellular component, GO:0044177)
- ORF3a (P3a): located in, EXP PMID:25946037
- ORF4 (Movement protein): located in, EXP PMID:25946037

host cell mitochondrial outer membrane (cellular component, GO:0044193)
- ORF3a: located in, ISS

host cell periplasmic space (cellular component, GO:0044229)
- ORF3/ORF5 (Readthrough protein P3-RTD): located in, ISS
